Organism: Homo sapiens
Source: ChEA3 tissue library, lung
Content: genes co-expressed with the factor in samples of this tissue

Co-expressed genes (300):
GTPBP8, RPL31P11, FIMP1, RP11-467I20.3, DNAJC8P1, TEKT3, CAMK2A, RP9, ZNF579, ACCS, SNTG1, FBXL12, RAB6D, ZC3H15, CTC-543D15.1, RASGRF2, ADAM3A, RPSAP26, CARM1LP, ART4, RP11-302I18.1, MTMR1, P4HA3, RP11-254G11.1, AP000281.1,
THTPA, RPP14, RP11-367E12.4, CHCHD2P6, NENF, SEPTIN9, BASP1, RP11-290O12.1, CTB-50L17.14, FAM221B, MINAR2, PCMTD1, CCT6B, HOXB7, DENND5B, PTGDR2, SH2D4A, RAD51, CSNK2A1, THY1, GRM6, TREH, MAGED1, CUL2, ETFDH,
C2orf76, TRMT10B, FAABTP, RP11-597G23.1, SIX4, NUDT22, AIDA, ANKRD19P, CREB3L1, CDH15, CKAP4, SOCS5, CAPN10, GDF11, GUSBP2, AC000095.12, SMIM10, SUDS3, AVEN, DMBX1, RPL21P119, CSNK1A1, HOXA4, RP11-561B11.2, RP13-585F24.1,
REEP2, LINC03052, TWIST1, CROCCP3, PGAM1, RMND5B, RPUSD3, MRPL20, EIF5AL1, NACA4P, RP11-404J24.1, PDHX, TOMM7, RP5-1099D15.1, PCDHB16, GABBR2, MTFMT, ZNF764, NDST3, AC133104.2, TUFM, PSME4, MUM1, RP11-609L23.3, NDUFB4P4,
WSCD2, SLC60A1, TUSC1, USP17L19, SOX6, DMAC2, RTN4, ATXN10, YIPF2, RP11-11L12.2, BDNF, RP11-65E10.1, GNG5P1, NDUFA5P1, EML5, RP11-321E2.11, PGAM5, DEFB136, RP13-483F6.2, AC004386.3, TRAPPC2P3, SLC12A8, AC137527.2, IGHVII-67-1, RP11-164O23.5,
FXYD6P3, RP11-552E4.4, USP9YP33, MTCO1P44, RP11-136B18.1, GRIN3B, CTD-2579N5.4, RP11-295P22.3, RPL18AP17, RP11-139F9.1, DEFB117, RP11-157B13.1, RP11-157B13.14, RPS13P2, RP1-85D24.4, NSA2, MTCO1P56, MRPS21, RP11-492L8.1, RP11-380I20.2, AC007136.1, MRPL57P1, RP11-434D2.8, CYCSP8, ATP5F1AP2,
MTND3P3, IGHD3OR15-3A, IGHD3OR15-3B, RP13-526J3.1, MED15P3, HMGB1P22, RND3, RP11-386D6.3, MTND1P1, RP11-395E19.5, RP11-213N20.1, USP9YP22, RP4-562D20.2, CEP19, CT476828.1, CT476828.10, CT476828.12, CT476828.13, CT476828.14, CT476828.16, CT476828.17, CT476828.18, CT476828.19, CT476828.2, CT476828.23,
CT476828.24, CT476828.25, CT476828.3, CT476828.4, CT476828.6, CT476828.9, AC010086.5, RP11-567B20.1, IGHD2OR15-2A, IGHD2OR15-2B, AC005042.1, AC006499.9, AC008622.1, AC008641.1, AC011380.1, AC012363.1, AC015818.6, AC016734.1, AC018902.1, AC022210.1, AC026449.1, AC055866.1, AC063956.1, AC063956.2, AC069499.1,
AC073130.2, AC104581.1, AC105009.1, AL049872.1, AL135842.1, AL138751.1, AL158839.1, AL356135.1, AP001888.1, CH17-184J24.2, CH17-184J24.3, CH17-184J24.4, CH17-220P3.1, CH17-220P3.2, CH17-220P3.3, CR759815.1, CR847794.1, GU182354.3, GU182354.5, GU182358.3, IGHD1-1, IGHD1-14, IGHD1-20, IGHD1-26, IGHD1-7,
IGHD1OR15-1A, IGHD1OR15-1B, IGHD2-21, IGHD4-11, IGHD4-17, IGHD4-23, IGHD4-4, IGHD4OR15-4A, IGHD4OR15-4B, IGHD5-12, IGHD5-18, IGHD5-24, IGHD5-5, IGHD5OR15-5A, IGHD5OR15-5B, IGHD6-13, IGHD6-19, IGHD6-25, IGHD6-6, IGHD7-27, IGHVIII-22-2, NMTRS-TGA3-1, RP1-66C13.2, RP11-1437A8.2, RP11-145M9.2,
RP11-147B8.3, RP11-157B13.10, RP11-23E10.5, RP11-324E6.8, RP11-453N3.7, RP11-467N20.8, RP11-468N14.8, RP6-166C19.17, RP6-166C19.18, RP6-166C19.20, RP6-166C19.23, TRBD1, TRDD1, TRDD2, TRDD3, TRIM60P10Y, WI2-1043J20.1, CH17-184J24.5, USP9YP24, RP11-17E15.1, RP11-441G8.1, TSPY21P, RP11-564H18.1, ELOCP5, TSPY16P,
RP11-586K12.7, IGHVIII-5-1, RP11-450H5.3, RP11-32B5.4, RP11-160K17.1, RP11-1236K1.11, IGHV1OR16-2, RP11-483E23.10, RP4-655C5.7, RP11-483E23.12, RP11-536P16.11, CTD-3216D2.4, RP11-373F14.2, IGLVVII-41-1, RPL39P31, RP11-448N11.3, RP11-373F14.1, AL162426.1, ZMAT3, RP5-1014O16.9, RP11-733D4.2, PNPLA4P1, WI2-2221J1.1, RP11-1008M1.1, RP11-296L20.1

Transcription factor: SIX1 (SIX homeobox 1)
